GO term: receptor catabolic process
Species: Caenorhabditis elegans
Database: Gene Ontology annotations
Description: The chemical reactions and pathways resulting in the breakdown of a receptor molecule, a macromolecule that undergoes combination with a hormone, neurotransmitter, drug or intracellular messenger to initiate a change in cell function.
Identifier: GO:0032801
Synonyms: receptor breakdown; receptor catabolism; receptor degradation
Parent terms: is a macromolecule catabolic process; is a receptor metabolic process
Aspect: biological process
Evidence codes: IBA biological aspect of ancestor; IMP mutant phenotype

Genes annotated directly (4):
- tsg-101 (Tumor susceptibility gene 101 protein): involved in, IMP PMID:17895996
- vps-28 (Vacuolar protein sorting-associated protein 28 homolog): involved in, IMP PMID:17895996
- vps-37 (VPS37 C-terminal domain-containing protein): involved in, IMP PMID:17895996
- mvb-12 (Multivesicular body subunit 12A): involved in, IMP PMID:17895996; IBA
